CARM1
Homo sapiens, Harmonizome dataset Pathway Commons Protein-Protein Interactions

coactivator-associated arginine methyltransferase 1. This gene belongs to the protein arginine methyltransferase (PRMT) family. The encoded enzyme catalyzes the methylation of guanidino nitrogens of arginyl residues of proteins. The enzyme acts specifically on histones and other chromatin-associated proteins and is involved in regulation of gene expression. The enzyme may act in association with other proteins or within multi-protein complexes and may play a role in cell type-specific functions and cell lineage specification. A related pseudogene is located on chromosome 9. [provided by RefSeq, Aug 2013] (NCBI Entrez Gene Database, 10498)

Link: http://www.ncbi.nlm.nih.gov/gene/10498
Set type: interacting protein
Association: protein-protein associations from low-throughput or high-throughput protein-protein interaction data
Measurement: association by data aggregation

Genes (758):
UBE2I, RBM28, SRCAP, KRT31, PEBP1, DNAJA1, DLAT, NFKB1, RBM4B, YBX1, THOC6, PDHB, HADHA, NIPSNAP2, EZR, EIF2AK2, RAB33B, RFC4, PFN1, RPL38, PRPF39, SRP14, SORT1, HSPE1, GOLGA1,
GART, RAE1, TUBA4A, RPTN, WDR11, CAT, EEF1G, CANX, ALYREF, SMARCE1, MPP2, SAFB, KRT6B, RPL14, PACS1, IRGQ, MYC, UBE2D4, SFPQ, PCMT1, SLC16A1, MYL6, EEF1A2, RPL12, POLE,
ALDH9A1, SEC24B, CTSD, ZBTB4, DSG4, SPTBN1, MCM3, QKI, SPAG8, BAG4, RTCB, HNRNPK, FTO, EEF1A1, CALR, ATG16L1, AXIN1, STK4, HNRNPH1, SRSF10, SNRNP200, TUBB4B, LETM2, YWHAB, EIF3L,
PWP1, PDXK, C18orf32, HNRNPC, AFF1, POLR2A, G3BP2, ALB, PKM, RANBP2, EPDR1, SHMT1, PRMT5, SSB, KRT6A, PPP2R2B, NRIP1, GLO1, DNAJA2, RPL22, EEF2, CCT3, TUBA1C, BCKDHA, ECH1,
NUP88, ALDH2, UBC, HSPA1B, IPO5, RPS3, TERF2, TAGLN2, ATP5F1C, GABARAPL1, AAK1, RPL15, COXFA4, TF, IGF2BP1, SLC25A13, EXOSC9, SNRPG, WBP2, ILF3, PUF60, MEF2D, MYL12A, POF1B, TUBB,
TNRC6B, RCBTB1, LIMD1, PDCD6, FOS, HNRNPF, SRRT, ARG1, MARS1, HNRNPU, HSPA1L, EEF1D, DIAPH1, HSPA8, RCC2, FUS, RAB15, CLTCL1, RPL7A, MAP1A, CAPZB, IMPDH2, KRT17, KRT76, TTN,
LYAR, PABPC4, SQSTM1, HSPA4L, TARDBP, MAP1B, KLHL9, H3C15, TOP1, ACTBL2, ENO2, UGP2, IRF4, HNRNPA3, NCOA3, SERPINB3, MYBBP1A, FKBP5, PGAM2, KRT1, SERBP1, ATP5MG, KRT78, SSBP1, RBMXL2,
PSMB2, ANKFY1, TMC1, ARRB2, CCT6A, FYCO1, RBM39, RPL13A, HADHB, RPL11, TMEM160, RO60, PDIA3, MIF, NUDT1, RPL5, RPL19, CORO1C, RAB11FIP5, CKB, KRT5, SRSF1, RPL35A, PURA, AAMP,
KCNH2, ACADM, PFN2, RPL13, EIF3A, RPL3, CUL3, SUPT16H, PSMD2, DDB1, PCBD1, AIFM1, PSMA6, TTBK2, XRCC5, IRAK1, CTNNB1, RUVBL2, RPL28, AZGP1, CPAP, ANAPC1, PDIA6, PRKDC, XPO7,
AHSA1, DOK1, FLII, ATP5F1B, PRPF19, EIF5A2, LDHA, KRT13, VIM, TUBB1, RPL23A, PRDX2, NAP1L1, RPS6, RPL7, HSPA9, PIP, NCOA2, HSP90AA1, HSPA5, KRT85, PHGDH, PEG10, NEDD4, XPNPEP3,
FLCN, VCP, SFN, RPL36, NCBP1, SRC, CCT8, PPP3CB, EIF5A, HNRNPA1, NOP2, ATP5PO, H4C6, KARS1, MYH9, PLS3, PCBP2, RAB1A, SMC1A, PLOD3, SNRPC, RPLP0, KLHL23, IARS1, DNAJC10,
SNRPD2, DNAJA3, HNRNPA0, IGHM, TIA1, TSR2, AHCY, EBNA1BP2, LUC7L2, H3-3A, PPP2R1A, TGM1, VSIG8, GABARAP, KRT75, NOM1, RPL10, WDR45B, SAFB2, MTPN, PYGO1, SMARCA4, KRT6C, TAF15, SNRNP70,
RPL27, RPL6, HNRNPH2, DSP, EIF3C, MTHFD1, CRKL, TIMM50, MCM4, FNIP1, RPS25, KRT71, CLIC1, PKN3, HNRNPD, LARP1, PSMC3, RBBP4, IGF2BP3, SEC23A, HNRNPDL, CCT2, GOLGA4, KRT24, TMED10,
RCN2, ZNF207, RBMX, PSMB1, WDR5, KLHL12, PLRG1, RPS23, FASN, PIAS1, SUPT5H, RBM34, CPSF6, SDHA, SERPINB2, HSP90AB2P, DYNC1LI1, MAP1S, RPL10L, KRT77, DCD, A2M, S100A16, ATG4B, SERPINH1,
KEAP1, EXOSC3, EFTUD2, LSM2, ACTB, TBC1D2B, NME1, DROSHA, XRCC6, DUT, RPL31, YAE1, PRDX6, CALML5, IFT122, PKP1, FTSJ3, DDOST, GSN, KRT33B, CDSN, RTRAF, OSBPL3, SF3A3, HSD17B10,
EIF3D, DLD, F7, SMARCB1, SNRPA, HNRNPUL1, G3BP1, PRDX4, FOXK1, CKAP4, MMP2, VTN, YWHAE, NUP210, ATG3, KRT82, DOK7, RPSA, SMARCC1, ZNF326, MYOG, SNRPD3, KHSRP, HSP90AB1, RPS8,
HSPA4, BRIX1, NEK9, SEC23B, SDHB, STIP1, LGALS3BP, MATR3, FLG, TFG, PAIP2, PEF1, ATP5F1A, EWSR1, PRDX3, PPAT, METTL21C, RPS17, U2AF2, TIMCC, MOV10, RPLP1, PRPF8, MYOD1, RRP1,
EIF3K, TP63, MDH2, YWHAZ, RNF41, RPS5, AHNAK, CFL1, RPS20, GABARAPL2, GARS1, RPL34, CUL5, SEC24A, CAND1, KBTBD6, HSPH1, SAMHD1, XRN2, PRPH, RDX, PABPN1, RPS9, GAPDH, ANK2,
U2AF1, TCP1, PLEC, WDR77, CREB1, RPL4, DHX9, RASSF5, SRSF7, TP53, EIF3H, SSR4, TRIM21, SNRPD1, FLG2, ACTN1, DDX41, CBR3, PARP1, H2BC21, TRA2A, HSPD1, PRDX1, KRT80, CUL1,
HNRNPA2B1, GMPS, HUWE1, RPL18, ANXA1, HSP90AA2P, RFC2, ILK, RPS16, H2BC13, RPL23, SRSF2, FAM91A1, DHX30, KRT4, ARF1, UNC80, GTF3C3, APOBEC3B, PSPC1, NUDCD3, POLR2E, DDX1, HNRNPM, PGK1,
YTHDC2, DDX3X, NBR1, CYP4Z2P, EIF4A1, CTSA, PPP1CC, CACYBP, RPL24, GRIP1, UPF2, DGAT2L7P, ZNF676, GTPBP4, LRRC15, FOXK2, SACS, ATP6V1G2, ZNRD2, RPS13, NONO, EP300, CDK4, DDX24, PSMB5,
KRT14, COPS5, RBBP6, ANXA2, GFAP, RPL10A, HNRNPR, RSL1D1, CENPE, MAP1LC3B, RBM14, RPL21, TRIM28, VDAC2, FAU, CYP2C8, RPS15A, ACAT1, DYNC1H1, UACA, NAP1L4, RPL30, CLTC, RAB7A, UBA52,
GSTP1, ACTA2, HSPB1, PCNA, ILF2, PRPF38B, PAICS, TRAP1, MALT1, HPRT1, NUDT21, WDR48, HACD3, PHB1, RPS7, HERC2, IGKV1-5, AMPD1, LGALS7B, RPS11, NOC3L, ACOX1, BUB3, H1-3, NUP214,
RPS18, PRPF6, LRRC47, S100A11, SLC25A3, TUT4, S1PR5, IGHG2, CCT4, LMNA, NXF1, KRT35, STBD1, HNRNPCL1, STRBP, TENM3, HSPA7, SNRPE, SF3B3, CIRBP, DSC2, S100A8, CSTA, ELAVL1, SRSF4,
CEBPB, RPS4X, CHTOP, KYAT3, PRRC2C, WDR62, HCFC1, SRRM2, GYG1, ALDOC, SYNCRIP, DNAJB1, SERPINB13, YBX3, RPN1, RPS19, ZNF638, TLK2, SMARCD1, TRIM45, HSPA6, NR1H4, NACA, ENO1, KRT9,
LGMN, DAZAP1, KRT16, KRT3, TUBB2A, DLST, STK3, PTBP1, NSMAF, SNRPF, DDX21, BICD2, RPS2, AGL, FLNB, GYS1, TIAL1, TUFM, U2SURP, RABGAP1, SMG6, MCCC2, AKAP9, HYOU1, C1QBP,
MCM5, EIF3E, SNRNP27, SMARCC2, SRSF5, DDX17, PHB2, H3C2, HSP90B1, DDX5, SEC24C, H2AC4, IQSEC1, EEF1B2, GUCY2F, RPLP2, UBA5, ALDH1B1, PPIA, CREBBP, SPTAN1, HNRNPH3, FLNC, CDC5L, NPM1,
GPC6, CCT7, GGH, SRSF11, HNRNPL, RPS24, CUL2, PLOD1, KRT10, NCOA7, FLNA, QPCT, HSD17B4, PCBP1, PPP2CA, FAF1, STRAP, EPPK1, TGM3, SNRPB, DSG1, ANKZF1, DAXX, ANXA4, NUCLEOLIN,
CSTB, PYGL, GM2A, SF3B4, POLE3, NIF3L1, PABPC1, PARVA, EPRS1, TSLIG3A, DPF2, PRMT1, GTF2I, SRSF3, GRWD1, HNRNPAB, S100A9, TEX10, RPS14, RFC1, SERPINB4, DHX36, DHX15, ANXA7, P4HB,
LIN7A, RELA, JUP, NIPSNAP1, ALDH3A2, RPL8, RADX, SLC25A6, CTPS1, AGO1, STAT5A, H1-2, RPS10, ATG7, LANCL1, H1-10, ARID1A, KRT2, PRKCI, SLC25A5, VPS35, DAP3, ELP1, GPI, AGO2,
PRRC2B, CAD, NCOA1, CUL9, TXN, BCL2L2-PABPN1, RANBP6, RAB39A
